Cell type: Arteriole endothelial cell, Kidney
Species: Homo sapiens
Database: CellMarker 2.0
Papers: How Many Cell Types Are in the Kidney and What Do They Do. Annual review of physiology 2021 (PMID 34843404)
Tissue: Kidney
Condition: normal

Marker genes (7):
- MGP (matrix Gla protein): review (PMID 34843404)
- FBLN2 (fibulin 2): review (PMID 34843404)
- GJA5 (gap junction protein alpha 5): review (PMID 34843404)
- TRPV4 (transient receptor potential cation channel subfamily V member 4): review (PMID 34843404)
- CXCL12 (C-X-C motif chemokine ligand 12): review (PMID 34843404)
- BMX (BMX non-receptor tyrosine kinase): review (PMID 34843404)
- SOX17 (SRY-box transcription factor 17): review (PMID 34843404)
